RAD21 (RAD21 cohesin complex component) (part 10 of 14)
Homo sapiens, GTRD 20.06

Method: at least one ChIP-seq meta-cluster of the factor in the promoter, -1000 to +100 bp from the transcription start site

Bound genes, continued:
SATB1, OPA1, AC026471.4, CCL20, HUS1, UBE2V1P7, DDX19B, PARD6G, ENSG00000223398, PDLIM1P2, RRS1-DT, KLHL6-AS1, ACOT8, EIF2B2, RNF222, IFI27L2, MTOR, FRG1FP, AC021491.4, NIPA2, FSHB, MTERF4, ENSG00000228750, CDC14B, NXPH1,
LINC02192, ZNF552, RNF169, PRKAG2, AC096996.2, PPARA, RNA5SP84, RNU7-113P, C4BPA, ZNF135, ZNF773, PTN, SNORA7A, CARM1, SLC22A20P, AC015849.2, AP000907.2, AC010487.1, FOXD1, ENSG00000279528, ANKRD12, COQ9, WEE2-AS1, SYNPO, ENSG00000274197,
AP005131.3, ENSG00000225879, VCF1, ASS1, MDH1, ENSG00000203616, FOXN2, CIP2A, ENSG00000259023, KCNA7, RNU6-1163P, LMAN2, UXS1, MLKL, ABCA9, PRSS35, ENSG00000269811, ENSG00000250343, LRRC57, GGA1, ENSG00000213204, AC091962.1, ENSG00000233482, RNA5SP438, LOC101928417,
AC078851.1, B4GALT1-AS1, CLTC, MROH7, SRCAP, SMIM26, ENSG00000223725, NIBAN2, AL020994.3, ZNF503-AS1, LINC00886, RABGEF1, CYTH3, TMPRSS11F, NHLRC3, LINC01963, MRGPRX5P, AC018557.2, CYP4X1, PRPS1, C2orf76, GIPC1, AL590068.2, GGTA2P, CHIC1,
LOC105371993, HIRIP3, ZNF669, ANK2, PDRG1, MYLK2, EVC2, KIAA2013, LINC02125, HSD52, CDK6-AS1, ENSG00000244649, LINC02175, CASZ1, TDRD7, SUSD6, CITED2, SNORA80D, AC008147.2, FOXA1, OFD1, PCYT1A, AC027808.2, AL096828.2, SPOP,
CDHR4, ENSG00000246560, MIR544B, ENSG00000261559, AC099786.3, CYSRT1, TDP2, ZNF445, ENSG00000237580, NDUFS8, ENSG00000273259, RPL10A, OR2B2, BRICD5, TFAP4, PARP4, AC026191.1, PDE8B, EGLN1, TMEM128, ENSG00000241162, GYG2P2, ENSG00000251151, IRF5P1, CHRM3-AS1,
MAVS, ABCD3, MAGED1, MED13L, ENSG00000235095, NUDT15, ENSG00000228593, HMOX1, LCN8, PHAX, BOK, EGOT, ZNF516-AS1, ENSG00000004866, ENSG00000254483, RNA5SP131, FHOD1, ADD2, MIR378H, ENSG00000250247, GDF9, RPN2, ENSG00000256951, CACYBP, MCM3AP-AS1,
RNU6-293P, DDX6, ENSG00000252690, ENSG00000280354, GHRH, RPL37A-DT, ENSG00000240875, AL035425.2, CD244, PACSIN1, AC007566.1, ENSG00000280893, BUB3, DEFB130C, ACAP2, AC104961.1, AC018521.6, MIR8089, MTERF3, HPN-AS1, VASH1, LINC02044, TTLL10, SMS, NIPAL4,
CHST6, ENSG00000275559, AC245140.1, AZIN1, PINLYP, LOC391711, AC015726.1, AP3S2, USP54, ENSG00000272662, PIH1D2, ELMOD3, RN7SL738P, CCT7P1, GDF3, EIF3H, ENSG00000232603, UBE2R2-AS1, MIR4648, MARK2P5, VIPR1, LOC100128906, TBKBP1, DYNLT3, MRPL16,
AC010969.1, ENSG00000269012, MIR4783, ARHGEF4-AS1, MIR4470, SIDT1, FAHD2B, CCL7, NANOG, CDIP1, MIR1249, MRPS9, LOC124900637, NOC2L, OR10D1P, ENSG00000232713, MTA1, AC005828.2, ENSG00000169253, CEACAMP10, MTOR-AS1, MAPK8IP2, ENSG00000234336, AC008608.2, ENSG00000230558,
AC087623.1, LOC100420514, MAPKAPK5, TMEM63C, ENSG00000224886, GRHPR, LINC01391, SLC35E1, AC091736.1, AC020909.3, AVPI1, CLDN11, EI24, HTR5A, SCYL2, PFAS, PGM5, SLC35A4, MAPK15, ENSG00000236269, MIR4487, TTC12, ENSG00000217195, NDUFA8, ATXN7L3B,
AL353771.1, CBX6, AKIRIN1, LPIN3, ADI1, RN7SL862P, SNORD114-23, AC005342.2, RALGAPA1, CLCN5, LOC124903916, TFF3, LINC00635, LOC100420981, LRRC1, MYO1C, SGSM3, FGF5, KIF4B, HSPE1P27, ENSG00000280319, SERPINB7, MAT2A, MEIS3, ZNF677,
PIGX, SEPTIN3, CHCHD2, PANK1-AS1, AC005144.1, MIR601, MIEF1, MIR2113HG, ENSG00000258941, A2M, MEMO1P4, UHRF2, POTEF, LDLRAD3, TEX36-AS1, ENSG00000255365, IFI27L1, ENSG00000236591, COL12A1, CTAGE12P, UBA52, PCBP4, MON2-AS1, MIR3065, LINC02828,
MIR4252, RPS12P18, ASNSP3, ENSG00000230287, VWDE, ZNF540, RBM7, ENSG00000254367, ENSG00000243193, FABP6, RFPL4AP4, RNU1-82P, SNORD48, PTPA, MROCKI, GUK1, ENSG00000276897, SYCE3, CDK5RAP2, ANKDD1A, AC099509.2, PRSS48, CYP3A5, MAGT1, CENPF,
AC127024.4, AC011373.1, TOGARAM2, DAOA, ENSG00000257225, RHOQ, ADGRF5P1, PHTF1, RWDD2A, CFAP57, ENSG00000225795, GABRG1, RPS2, KRTAP10-5, LOC101927131, RN7SL480P, TMC7, KDM3B, AFF3, PIN4, ORAI2, SHROOM3, NCOA3, GSC, ENSG00000259409,
ENSG00000267245, AC009086.2, RAET1L, STAP1, TYROBP, ENSG00000279939, ENSG00000233529, PPP1R11, OR4A2P, MIR4278, CYP2A6, XPNPEP2, SRM, RPS10P15, IL24, AATF, ENSG00000266302, ENSG00000228430, LOC124905290, DDX20, CIPC, AL445490.1, LINC00442, RNA5SP97, ENSG00000262481,
TMEM35B, STH, ASAP2, AL161640.1, LRRC59, NOL4, ENSG00000206144, ZBTB11, U2SURPP1, ENSG00000227068, CAPN12, AC006449.6, MYDGF, C6orf58, FAM209A, FRMD3-AS1, OS9, ENSG00000277357, FAM162B, AC006511.4, CYP2C9, DSG2, MRPS16P3, MAPK10, CSE1L,
FGD3, ENSG00000251485, ENSG00000280167, LRFN4, UBL3, ENSG00000263433, ENSG00000227141, VDAC3, OR8D1, AC022558.3, ANAPC2, CEP63, ENSG00000238018, QRICH2, LARP6, LOC102724019, PIK3C2A, COL9A3, ENSG00000264179, RNA5SP494, TRIM66, TMEM64, ENSG00000279269, ENSG00000196593, GATA5,
ENSG00000236153, ABCE1, AL117379.1, ENSG00000255463, ENSG00000278292, OCEL1, MYORG, MANCR, LINC02837, ENSG00000275945, ENSG00000197882, DDX46, RN7SL311P, FTSJ3, ENSG00000218048, THEM5, TTC9B, CREM, FER1L6, FKBP10, AC084879.2, CA5A, RLIM, PWWP3B, ZNF561,
ENSG00000219928, AC091133.3, CCDC190, ENSG00000249689, LOC124900268, ENSG00000233008, OARD1, ENSG00000278144, RPL37P9, SHF, AC100821.2, ENSG00000261349, CSGALNACT2, RNU4-15P, SEPTIN12, ENSG00000214269, APOOL, EIF4EBP3, SWI5, ENSG00000236612, DLGAP1-AS3, CSTF2, ADSL, PRPF40B, TNFSF4,
RN7SL771P, TMEM234, KRTAP4-12, LOC284788, FAM88B, RNU7-124P, GPR3, AC084864.1, ENSG00000229182, RANBP17, THAP8, CCDC59, PROKR1, AC099554.1, Z97200.1, ENSG00000233509, DCPS, ENSG00000279660, FAM156A, ENSG00000253299, ENSG00000258503, AL592301.1, BZW1, SAP130, AC025465.1,
C1QTNF4, ENSG00000249967, ENSG00000225992, ENSG00000259557, LINC00479, ENSG00000248351, BCAN-AS2, LOC124906892, TM2D2, RNA5SP448, ENSG00000272980, RRBP1, CNOT12, AC087222.1, ENSG00000202217, KLHL38, ATOH7, DEPTOR, ZNF302, ENSG00000280444, RBM43, TNR, PWWP3A, ENSG00000253520, DYNLT1,
MUC1, EVA1C, MIR3189, FO393419.2, ENSG00000261147, KLC4, TGM5, TNFRSF9, BMX, GCSAML, RNA5SP101, NEDD1, RWDD1, RNU6-26P, TLR1, ENSG00000267376, MAFB, GLIS2, RPL6P30, ENSG00000251317, LOC101929073, METTL21A, TMEM35A, ENSG00000224277, CMTM8,
ENSG00000245112, UPF3A, RNU6-1127P, WAPL, MIR181A2HG, MIR4536-1, CCDC43, BRD7P5, RPS3AP46, SHISA7, PLCD4, VAV1, THNSL1, SMURF1, SIGLEC17P, ENSG00000249771, RNU6-1108P, AC073655.1, ENSG00000234279, AMOTL2, MAGEA12, ENSG00000280249, MIR27B, AP001972.4, TRMT112,
ARHGAP29, LINS1, ENSG00000235926, JRKL, C5orf22, ENSG00000213376, AC008703.1, GTF2F2P2, RIGI, KDM1A, FNDC7, RPL26P33, PRR18, ENSG00000248794, PAM, ENSG00000226441, ITGB1BP1, KCNC1, RASA1, SMG7-AS1, ENSG00000227376, ENSG00000270218, GCAT, ENSG00000280367, AC087289.5,
LINC02371, DSC2, RPL27P6, EEF1A1P45, RPL13A, CNPY4, PRSS36, AC067747.1, IDE, ENSG00000253180, ZNF816-ZNF321P, ZBTB10, PDXK, AL450003.1, LOC100288123, KLHDC1, SOCS5P3, SLC6A1-AS1, RPL41, ENSG00000237964, ENSG00000258376, MIR629, XPOT, CAPG, SORCS2,
RAD21, MPHOSPH10, MIR7848, ENSG00000220635, RNA5SP463, ENSG00000223799, SSNA1, RBM47-AS1, LINC01736, GRAMD1C, CACNG4, PEX1, PHACTR2, AL590133.1, SVOPL, NAXD-AS1, ZNF525, ENSG00000279812, AL023584.1, PDHA1, MRPL57P7, AC073486.1, MIR7111, RN7SL1, RNU7-127P,
TMPRSS3, CCDC86P1, FTCD, ENSG00000237637, FIBCD1, EEF1B2P8, SERPINB10, SMC4, RBM12B, ENTPD2, PSME2P5, ENSG00000236790, AC006157.1, NDUFAB1, SERINC1, CDKN2B, AMH, ENSG00000227925, MIR2467, RNU6-793P, RIN2, AC084346.1, EMC8, ZNF767P, OR7G1,
ENSG00000261485, ZNF81, AC008957.3, ENSG00000263627, SYPL1, SNX29, ENSG00000248521, RAB3B, RAPGEF2, POLR3E, NOX4, ALKBH3-AS1, FAM86KP, DHX34, ABCC3, BICDL1, AAMP, TBC1D9B, RPL31P15, AGGF1P6, PRCC, ENSG00000258925, GNB5, AP000808.1, AL024497.1,
ENSG00000238123, ENSG00000248569, ENSG00000264174, FMC1-LUC7L2, LINC02420, C1S, NTN5, CCDC33, ENSG00000253290, FAM89B, ZNF48, HTR3A, ESRG, AC010542.5, VWA3A, FAM187B, AC011816.2, LOX, MIR4690, ENSG00000254771, RNU6-699P, RNU2-59P, AC073862.1, ADAMDEC1, SPCS1,
NMI, AC087362.1, TRAV30, MIR3936HG, SLC7A11, NDUFS7, SMPDL3A, ENSG00000225511, PPIAP67, LINC01823, B4GALT6, ENSG00000182057, SPOUT1, LINC02981, ERLEC1, RPS10P4, CELA3B, FRG2C, SYNPR, MIR5091, ABCD1, RNU6-172P, SHOC2, ENSG00000273004, PPM1H,
SLC24A3-AS1, RNY4P19, LHFPL7, LOC107987282, LINC01290, RSPH6A, ENSG00000224553, MIR1285-1, TRIM16L, LOC100288590, ANXA7, RPN1, RPS20P17, SS18L2P2, RNY3P13, MIR137HG, TGFB2, ENSG00000218283, AP4S1, AC008438.2, LEFTY2, LOC100128093, ZFR, ABHD13, ENSG00000273637,
MTND4P15, ERI1, ENSG00000267446, VMP1, ZSWIM9, A2M-AS1, FAM21EP, DNAJC12, RNU6-246P, ATP6V0C, ENSG00000234595, ZCCHC7, ENSG00000231210, SH3BP5L, STX1B, SLC35E3, LOC101929130, RNF141, GINS4, ENSG00000236636, GBP3, GPC1, AC097065.2, NDNF, HPRT1,
ARHGAP19-SLIT1, SMIM43, ENSG00000231231, CD274, HACE1, AC005224.1, CCDC178, AC005089.1, ENSG00000276362, CAV3, AC231533.1, ENSG00000228956, WARS2, ENSG00000280310, SCUBE1, LOC100130177, C1QTNF7-AS1, AC012507.3, ENSG00000257664, OSTC, EXOC8, TNFRSF25, LOC124903523, SPATA31F3, PKN2,
METTL5P3, STK32B, U2SURP, MICAL3, LINC02303, MIR4673, AL603840.1, ENSG00000254193, SCAT1, ENSG00000261047, SHISA9, LINC00708, LOC100422687, CLEC14A, ENSG00000258743, LINC01205, ZMYM5, AL591845.1, ENSG00000254111, AL356488.2, RN7SL299P, PFDN1, MROH6, RN7SL107P, AC004852.2,
FBXO27, LOC400026, KCNG3, ENSG00000232200, MRPS34, CFAP69, RASAL1, ZNF449, RAB3IP, MIR186, HSF5, SLITRK3, DKK1, ARHGEF2-AS2, RBFADN, FLRT3, ECEL1, PSMB3, EZH1, ENSG00000215440, LINC01914, TMCC3, ENSG00000249352, ENSG00000261130, ENSG00000233996,
TCAF2, IKZF1, DERA, NPTXR, ENSG00000232196, STPG2-AS1, ENSG00000251495, ENSG00000226886, RNU6-990P, MIR3689F, WDR76, TIMM10, PDCL3, ENSG00000233643, RNF4, TMEM190, KIF26B-AS1, MIR212, LINC01229, MROH1, BAIAP2L1, GRAMD2A, IL9R, AF124730.1, ENSG00000233307,
LINC01342, DCAF12L2, ENSG00000253695, AC010333.1, ENSG00000268083, WRNIP1, ENSG00000273047, BCO1, RNA5SP127, GDF10, MT1P3, SETMAR, GRM5P1, LINC02440, OR1F1, ENSG00000229792, ENSG00000282206, BTN2A2, LINC00668, IGLVV-58, ITPK1, MIR762, ENSG00000223669, ENSG00000202360, HDHD5-AS1,
TXNRD1-AS1, TSLIG3B, MLF1, MGAT5B, ZNF692-DT, BLACE, ENSG00000264630, CRHR2, PKIA-AS1, FUNDC1, AL138478.1, CALR3, ATG16L1, AC138904.3, ADAM19, TTLL1, GOLGA2P11, CD63, FOLR2, ZNF675, ENSG00000270393, CD24, ETV3, SOS1, SCN1A,
RNY4P34, KCNIP4, TTC12-DT, FAM20A, FLT4, ICMT, AC004520.1, SCGB1C1, ANKRD54, ENSG00000234017, MTCH1, MIR6765, SMYD3, THPO, ENDOD1, ABRAXAS1, RNA5SP242, ENSG00000275944, ENSG00000253821, ARHGAP31, ENSG00000183308, RNU6-883P, LOC124900343, C2orf66, MINK1,
CREB3L2-AS1, ZNF385A, RN7SL344P, PGLS-DT, LOC100422398, AC072039.2, ZNF337-AS1, ENSG00000225931, ENSG00000251518, MAGI2-AS3, CTNNBL1, CLEC2L, ENSG00000189348, TUBBP9, KRT3, RN7SL688P, PRDM6, ENSG00000259315, AC093117.1, RNU6-563P, ENSG00000278013, ENO1P3, PCDHGB6, AC092468.1, ZC3HAV1,
TSR3, ENSG00000231207, HIST1H3B, AC104564.4, NTHL1, FBP2, SLC2A6, ZNF14, DESI1, ENSG00000176654, DPRXP3, IL1RAPL1, KCNAB1-AS2, ENSG00000225964, ENSG00000255533, KBTBD7, ZFYVE19, ENSG00000231747, RPL35AP12, CAPN1-AS1, ENSG00000278324, MRPS12, AC009063.3, AIFM1, PPIAP86,
USP13, AC018814.1, RPS6KL1, MIR6720, TNNT1, UBE2V1P4, SUMO2P12, LOC100533631, ZBTB38, RAB34, HOXB5, BLOC1S3, ZNF225-AS1, TPMT, SLC35E4, MIR382, MIR1323, ZSWIM4, STAT4, LINC00473, AL035541.1, INTS9, AC114401.1, ENSG00000253712, ENSG00000258101,
LDB2, GALNT18-AS1, SCN1B, AC009446.1, AP001442.1, RAD54B, AKTIP, ENSG00000267282, TMEM9B, TIPE2, MIP, ENSG00000232963, AC015712.4, ENSG00000248641, AL121890.5, ENSG00000274414, C10orf55, AC015849.4, PCDH10, WDCP, SRD5A3, DEPDC1B, ENSG00000258590, IGF2BP3, ENSG00000270799,
ENSG00000271114, HMBOX1, BICRA, GPR157, PELATON, STPG3-AS1, TRIM3, ENSG00000149557, RPS15A, PSTPIP1, AC006064.5, ENSG00000273720, LOC100421122, CIMIP2A, FMN2, ENSG00000264860, EIF4G3, WDR54, TRG-AS1, PADI1, TTC3, LINC02271, AC016933.1, TMEM18-DT, ZNF365,
ENSG00000264970, GLIS3-AS1, CCDC195, PEX12, NUDT7, ENSG00000256171, ENSG00000267582, AC106875.2, COX14, ENSG00000250114, SLMAP, MEIOSIN, MIR345, AC009686.1, SLF1, CYSTM1, VSTM2B, WSCD1, DNAH6, CD58, AFAP1L2, APOBEC2, CDC37L1, LIN54, ENSG00000243498,
LINC00853, ENSG00000218757, ZNF33A, ENSG00000280148, RN7SL141P, ARL14, IPO8, AC022140.1, ENSG00000232212, TPRXL, RNU6-920P, NRGN, AIF1, SNORA80B, ENSG00000225370, AC026740.1, GRIA4, NIBAN3, AC051619.7, COX7A2, AL121781.1, TPRA1, MYCT1, SEPTIN7-DT, AC020891.1,
RN7SL672P, ZNF432, ENSG00000271138, ENSG00000216906, EHD3, AL138918.1, PUM3, MIR2681, LYSMD4, RASIP1, ENSG00000280232, ENSG00000257489, AC025165.5, FBXL19-AS1, ADAMTS9-AS2, BST2, RN7SKP14, LINC02537, KBTBD12, ENSG00000270761, KRT17, EP400, TBC1D25, JUND, ENSG00000224851,
COX5BP2, IL12RB1, LONRF3, ACCS, ENSG00000205360, NKX1-1, CYB5R1, ENSG00000215158, ENSG00000268510, snoZ196, GPM6B, ENSG00000230634, RPL35AP, AC073508.3, AC027698.1, CLC, KRT222, TGFA, MIR3649, USP1, TMED8, CCN5, AC022884.1, OR4F13P, ENSG00000258657,
SMAP1, LINC02090, AC103925.1, ENSG00000226025, MIR4641, ENSG00000245694, SNORD13, ABHD12, LINC02652, ENSG00000235655, GRID1-AS2, TWNK, BMS1, TMEM200A, RNU6-1236P, ZNF503-AS2, RNU6-518P, HAGH, AP001453.2, ENSG00000230500, PDGFD, FSAF1, SMARCAL1, ADCY7, CTAGE3P,
FHIT, ENSG00000248925, SH3BP4, GPX4, LCA5, TAP2, ZNFX1, ZNF783, RMP64, PSPH, CLMP, PPP4R2P5, ENSG00000280068, RNF14P2, GYPA, NARF, BNIPL, RPS2P49, CCDC57, DDX1, TLX2, TSLIG3C, AC073218.1, PITX1, CCDC136,
MIR6828, PCED1B, MCTS1, REN, TTC9-DT, MAP2K5, RUNDC1, LCMT1-AS1, ENSG00000223495, TRAV34, RNA5SP222, ENSG00000253102, UBXN8, NPDC1, IFNWP19, UBL4A, ENSG00000269549, ENSG00000229101, TIMM9, ENSG00000223741, ENSG00000260103, BLTP3B, APIP, RAB11A, AC034245.1,
ADAMTS8, S100A13, CCL1, MYH10, AC104129.1, LINC01074, INTU, LINC00538, NUDT4, GPR85, FXN, AC079174.1, EME1, AL359979.1, STAB2, ENSG00000244245, MIR3973, RASAL3, NCAM1, DYM, SSH1, RAPGEF1, RNA5SP244, ENSG00000256664, ENSG00000226200,
MLH1, ENSG00000259022, LINC00847, RN7SL376P, IL1R2, ENSG00000257331, MIR587, ENSG00000280379, LOC124901197, TRBV11-2, ENSG00000226905, B3GNT7, SLC38A9, ENSG00000234911, CHD3, Z99774.1, HCN4, ELOVL6, AL158151.3, TMEM263, MIR3147, AL138916.2, ENSG00000275011, OR4D9, TBC1D10B,
GPR37, AC023051.1, AC027031.2, DNAJC13, AC011477.2, ENSG00000217805, DIO2, PLCXD1, LRRC75B, MIR200B, ENSG00000271784, USP35, NPM1P40, ENSG00000234262, ENSG00000229020, ENSG00000273537, AL136307.1, FADS3, FKBP9P1, AC011840.4, TPR, ENSG00000234678, SEC31A, ENSG00000223843, MIR3196,
SOX7, TIMD4, ODF2, AC048383.1, GNAI1, SH3D19, SKP1, ENSG00000250417, PSMD5, ANKRD13B, RNU7-182P, STK24, ENSG00000260342, KLF17P2, LOC124901507, ENSG00000223485, TDRD12, SLC29A4, MAPRE2, ZNF486, ENSG00000230952, IGKV3-20, NEURL2, RASGEF1C, RN7SL285P,
AL365356.4, ENSG00000236972, LINC02743, MSS51, H1-8, CPAP, PTGES3, MIR326, ENSG00000227004, MICU1, NAA38, TAX1BP1, LOC124904687, SRRD, PKNOX2-AS1, ENSG00000259675, PFPLP, IL15, ENSG00000249650, LINC01555, LINC01280, RPP38-DT, ENSG00000141858, GNA14, UBQLN1,
TNC, LOC153910, ZP4, CDH10, GFI1B, ENSG00000281348, BMP3, AF127936.1, PXN-AS1, MIR4525, EEF1A1, ENSG00000234946, GLRB, MIR1288, AASDH, KLHL18, KIAA1549, ISY1, PCBD1, RPS10P27, PRRG2, ENSG00000236876, AL049629.1, LTC4S, ENSG00000224321,
ZNF295-AS1, SCN11A, LINC00504, OSBPL10-AS1, AC092807.1, ARHGAP27, ENSG00000230415, SECTM1, PDE11A, NRXN2-AS1, TBC1D16, ENSG00000237456, FAM170B-AS1, ENSG00000259545, MFSD6L, TMEM67, ENSG00000282852, POPDC1-AS1, ENSG00000249149, FARSB, AL031733.2, ENSG00000243792, BOP1, ENSG00000267786, CCSER1,
BTBD3, ENSG00000228067, ENSG00000145979, LOC100419503, AC130371.1, ENSG00000280303, CSNK2A1, LRRFIP2, RNU6-1009P, LOC124904668, ID2-AS1, STK31, SPARC, UBE2V1P6, STPG2, FOXK2, LOC390251, HEIH, LINC00487, ENSG00000279637, RPE, SNORD27, HMGB1P5, GPR149, PIWIL1,
KRT18P46, AC013652.2, ABCA6, MIR3678, SGSM1, SBF2, NLRP5, C10orf88, ASH1L, LARP7, LOC105372441, MIR22HG, ZSCAN29, CRIP1P1, LRRC31, SHISA5, ENSG00000266202, LINC01353, LCE1C, LRRC72, HYPK, MTND1P9, ENSG00000231095, FAM135B, CCNE2,
APC2, AC123595.1, LRRC45, IFNL4P1, ENSG00000272502, TSEN54, PTCHD4, RHNO1, MRPS30, ENSG00000229186, ENSG00000232454, RNA5S17, HNRNPUL2, ENSG00000258964, ACKR3, RRAS2, CCZ1, KBTBD11-AS1, RHOJ, PSMD7-DT, MLANA, PRDX4, JAZF1, ENSG00000219159, C9orf163,
ZNF649-AS1, MIR378D1, MYO1E, EMC10, LINC02280, FAABTP, GABBR1, ODAD3, AP006219.1, ST7-OT4, MIR5702, HLMR1, TXNL4A, IRX1, AC113143.1, MIR130AHG, ENSG00000226859, ANKRD44-AS1, MIR130A, LIAT1, ENSG00000235957, RNA5S12, DRAXIN, RXRA, AC007283.1,
MIR4309, ENSG00000231675, BMF, KLHL20, ENSG00000275688, ENSG00000271889, ENSG00000251552, LARGE-AS1, METTL25B, EOMES, MTND2P27, YAE1, AC110285.5, REEP3, MLN, CTSV, LINC02844, MBD5, ITM2B, XIAP, MFSD6, RN7SKP39, ENSG00000277013, DNAH14, IFT74-AS1,
DIS3, NTF4, PRMT3, LTA, AL109741.3, MTATP6P11, BTBD2, HDAC9, ENSG00000236542, ENSG00000281332, RNF208, TRBV24-1, TMEM177, ENSG00000233854, SHB, MIR124-1HG, RNU6-1051P, AP002815.1, TRPC6P7, MIR1250, LOC124902888, GSTZ1, CENPU, ENSG00000279601, YWHAQP7,
CFAP410, CATIP-AS1, AC018552.2, RNU6-1306P, CPEB2, MIR5693, KCNE4, USP39, GLMN, PYDC1, C1QTNF3, SKAP1-AS2, DOP1B, ENSG00000237451, C7orf25, EIF3EP4, COL26A1, BLVRA, RGS2, PPP2R1B, TCEA3, SALL4P3, HOXD1, NEK11, LRIF1,
TPO, VAMP1, ATXN7L2, ENSG00000258611, AC017104.3, PMP2, CEP295, KAZN-AS1, CIRBP-AS1, AP3M2, ENSG00000230521, ME1, TMEM181, ENSG00000279918, ENSG00000275646, RNVU1-23, BRAP, HOATZ, RNU6-1267P, SLC52A2, CYBRD1, TRIM55, ENSG00000225142, AC090260.1, AC008406.2,
MIDN, ENSG00000227313, ENSG00000257005, BLNK, LCMT1-AS2, AC015967.1, ENSG00000261353, USP6NL-AS1, IZUMO1, ENSG00000154874, LY6E, AC007619.1, AL359881.2, ENSG00000174495, MICU3, UMPS, ENSG00000236440, CDH5, ENSG00000198857, ENSG00000248503, LAMB2, EPHB6, UBE2E3, BFSP1, DNAJB5,
LAMP5-AS1, EIF5, AC011491.3, ITFG2-AS1, TRRAP, TXNDC15, ANKRD33, PSAPL1, ENSG00000265888, TRMT1, CD164, AL133396.2, ACR, ENSG00000227436, CLP1, MIR541, AC008764.6, CC2D2B, ENSG00000237242, MUC12, RUBCNL, PIGBOS1, ENSG00000273007, AL031123.2, LINC01535,
DAPL1, ABO, GNAS-AS1, CANT1, CISTR, Z93930.2, EDN2, DAAM2, RTL9, ENSG00000188707, ATAT1, ENSG00000224834, SLC27A2, ATG5, LLGL1, EGILA, TBATA, SF3B5, RN7SL714P, TRIM34, ZBTB3, EIF4A1P12, RECK, ENSG00000238131, LRRC37A16P,
SLC35F2, GLRA1, LINC00662, C14orf93, RN7SKP129, RN7SKP153, FANCA, FKBP7, ENSG00000244009, ENSG00000186301, AC027763.2, ENSG00000258793, POLR1C, ZXDA, AC025183.3, IGSF11, MIR3689D2, CRYBB2P1, ANKRD13C, TTC17, CRPPA-AS1, ENSG00000230409, ENSG00000253894, ENSG00000260782, ENSG00000257954,
CLEC1A, SLC25A48, AOX1, ENSG00000213514, CATSPERT, MIR4471, MT-RNR1, GAD2, KATNIP, NKX3-1, SLC35C1, C2orf42, UICLM, PLA2G7, ENSG00000227055, COL22A1, MYH16, TRAPPC4, KCNU1, TRIB3, AL445423.1, TCEAL3, MYO19, ENSG00000237301, ADM,
MALT1-AS1, FIGNL2, ENSG00000248281, AC073257.2, ENSG00000279716, LIPH, NUTF2P4, PPP3CA-DT, TFPI2, ANGPT1, KIAA0825, AC135012.2, SYT14, LOC101929536, MIR6500, MIIP, ENSG00000253723, RBM14-RBM4, AC004494.1, TMEM204, MIR6815, ENSG00000279976, GEM, ENSG00000253981, MIR152,
ZBTB37, ENSG00000277112, CREG2, LINC02654, SLC36A2, LOC124901449, ENSG00000255125, SLC9A1, ENSG00000282870, NAP1L5P1, RNU6-1156P, GBA3, NCAM1-AS2, ENSG00000231147, PPP2R5CP, TG, ENSG00000265799, KLHL7, FANCM, PAPSS2, IRAK3, ENSG00000229989, MIR3622B, KIF21A, ZDHHC8BP,
IGHJ3, CDK17, ENSG00000231920, MYH3, MIR6807, BNC1, TMEM132A, ZSCAN23, ENSG00000271537, PNN-AS1, CPNE7, ZFYVE9, ZNF28, PLEKHA5, ENSG00000224358, ENSG00000260450, AL157414.2, CLASP2, ENSG00000231808, TMEM134, OGFR-AS1, XPC, ENSG00000229744, FOXRED2, FICD,
UBE2L6, WDR59, CYCSP52, AC002091.1, AC026495.1, SNORA22, RN7SL110P, RNA5SP293, SEMA3F-AS1, ACBD3, LGI3, FEN1, DANCR, RN7SKP2, ENSG00000232114, LOC124900398, ENSG00000274884, AC017048.3, TSBP1, AUH, SYS1, AC126763.1, LOC101927164, COL13A1, AL096869.3,
ZGRF1, AC074237.1, ISY1-RAB43, NDUFC1, PIGP, ENSG00000199883, TMX2, KRT80, MIR6874, ZMYM1, PERM1, ZNF362, MCF2, AC026461.3, ENSG00000280032, DCLRE1A, CHD5, IKBKG, LINC02643, CFL2, OR7E121P, MGAM, ENSG00000222974, TMEM170B, FBLN5,
RPS2P18, ZNF791, KRTAP9-8, ZNF99, ENSG00000250329, LOC105375614, SMIM15, ENSG00000213985, PDLIM1P3, MIR6771, MRPS26, LINC01116, ENSG00000224806, CLEC19A, PSMA7, ENSG00000230612, MDGA1, LOC100419642, RNU4-69P, ENSG00000213509, RNU6-336P, RPS6KA6, NPRL2, AC008280.3, COPS7B,
G3BP2, TBX4, MIR3688-1, ENSG00000273840, PTGS2, YIF1A, POMT1, NTAN1, ENSG00000265798, VIM2P, AC009654.1, CPD, ENSG00000232546, AC007491.1, ENSG00000279611, AC106028.5, HTR2B, PSMD12, AC055716.3, AC108136.1, CDK5R1, AC008738.1, AL162391.1, RNA5SP462, ENSG00000198923,
DCTPP1, DMXL1, C5orf63, HBP1, TUBB4A, KLRC3, ENSG00000250560, SPATA24, ENSG00000278400, C2CD4B, ALDH2, NCOA6, SRRM1P1, AC116003.3, ZNF833P, SKP2, SEMA7A, IGHV2-5, COL5A2, ENSG00000255299, DIAPH2, DCSTAMP, RNF2, LCE3A, GRIK1-AS3,
JAKMIP1-DT, PDHA1P1, TNFSF11, RPL37P5, LINC01310, ENSG00000223617, ENSG00000279852, RPS15P2, AL354892.2, ENSG00000204194, AC079834.2, ENSG00000274732, CA14, ZBTB33, RN7SL605P, RN7SL650P, MTND4LP30, INHBC, LOC124904880, BEST4, ENSG00000267396, ZNF556, ENSG00000248216, TUBA3FP, BCL7A,
ENSG00000249519, MIS18A, AC092755.1, HMGB1P11, HMGA1, AC013248.1, FREM2, LNCMB2, MRPL36, SNHG8, TRMT1L, GIMAP4, AC112187.3, SNORA9B, ENSG00000260219, H3P7, LINC02148, SASH1, MYT1, AC026523.1, SPRR1B, MRPL20, PRSS27, RIN1, AP001172.2,
ENSG00000260317, AC004672.2, TDH-AS1, LINC01600, AC027801.4, ENSG00000271666, ENSG00000266486, RPL27P9, CYLD-AS2, SRRM3, U91324.1, ENSG00000230833, NIFKP1, RAD21-AS1, SELENOS, TNFRSF4, AL442125.1, RNU6ATAC32P, CRTAC1, CARNS1, MKRN2, LOC100420930, WASF2, H2BC8, MAP3K2,
MIR3144, CHMP2A, AC105460.1, H2AL3, HAPLN1, LOC105369515, ENSG00000270354, XBP1, RNU6-196P, KRTAP20-1, AP000282.1, ENSG00000248275, UNC93B1, ROBO3, RPS27AP2, IL20RB, CTPS2, MIR153-1, ENSG00000259421, AHRR, ANKRD20A5P, ZNF490, ENSG00000230067, PRB3, TMEM178A,
IGHVII-62-1, ENSG00000257376, TEX14, COX7A2L, AC024610.2, PCDHA3, AC100839.2, FBXL6, FBXW11, PRR23C, SLC38A4, AC127024.3, FIGNL2-DT, AC090912.1, RHOBTB2, TRIM6, ENSG00000281896, ZNF586, ENSG00000265136, RNF39, AC068205.1, PLAU, AL390866.1, AC097501.1, BORCS6,
HAR1B, TEF, AC106028.4, ENSG00000233347, TBC1D10C, CDKL2, LOC124900293, ENSG00000279487, SERTAD4, AC015987.1, DRG2, ENSG00000281311, CDHR3, PRRC2B, RTN4, SNX3, ABHD18, DPYSL3, NCOA2, SLC12A1, TRAM2-AS1, PHLDB2, MTND3P12, ENSG00000280175, JMJD4,
AC144836.1, ENSG00000244541, AC006435.3, ENSG00000186940, CALCRL, SPHK2, ENSG00000239622, AC006116.6, AC106730.1, TFEB, ARL16, IARS2P1, PSMB3P1, FOXE3, CKAP5, SEPTIN7P7, LSG1, ENSG00000233751, NIPAL3, ENSG00000231160, CDRT15, SYNDIG1L, LECT2, SLC35F1, C11orf86,
AC120114.2, ENSG00000273763, RNA5SP330, C1D, RNU6-884P, AC023034.2, AC025031.3, RNF11, ENSG00000250715, OXNAD1, ENSG00000231942, ZNF511, AL356652.1, LINC00619, ENSG00000248577, ENSG00000251273, HEPACAM2, PLBD1-AS1, ENSG00000278752, RNU6-363P, C3orf62, RNA5SP221, ZNF892, RNA5SP45, TBC1D3P5,
MZF1, AC209154.1, AC254629.1, COX6B1, AP1M1, CDH19, MCEE, RN7SL132P, ENSG00000283156, CNTNAP2-AS1, RNU7-60P, FBXW5, SNAPIN, AL139317.1, ABLIM2, RBBP5, ZFHX2, DGKK, GIP, FNIP1, RPL10AP6, HMGB2, GLIDR, ENSG00000225226, AL031848.1,
ENSG00000241228, ENSG00000220378, ENSG00000226041, SRSF4, ENSG00000267583, TIMCC, AL353597.1, PCDHGB5, FGB, ZNF395, OR7E163P, NF1, SERPINA3, SLC22A6, AC005899.6, AC015819.2, WASHC3, LINC03129, RPL17P50, C3orf49, CARF, MCF2L2P1, CR559946.1, FGGY, PCDHA2,
ATP2C2, PCDHGA12, RAD51D, ZNF174, CUL3, CHAC1, CRELD2, ENSG00000273536, TUBG2, ENSG00000233928, AC091544.5, SORBS2, JAML, NRXN3, SHC4, APOBEC3B, LRSAM1, AC026770.1, LATS2, AC005586.2, ENSG00000259676, TAS2R31, CNOT3, ENSG00000249412, MYL12A,
PCMT1, ENSG00000232115, ENSG00000223546, PTCD3, WDR3, HTT-AS, SEC24B, SGPP1, MINCR, H2BC21, AP003559.1, RELA, ENSG00000215369, BNIP3L, NR2F2-AS1, ENSG00000224459, ENSG00000253698, RNU7-161P, CD109-AS1, ENSG00000279119, LARGE1-AS1, LOC101927093, PALS2, NUDT17, AUTS2,
IFFO2, COL8A2, ENSG00000279049, CNMD, LYL1, SMG1P5, RPPH1, HAVCR2, YIF1B, H2BC15, ALKBH5, RNU6-422P, ITPKB, ENSG00000236777, FLT1P1, ETV7, DNAJC17, OR2W1-AS1, MIR4448, ANKS1A, OSGEPL1, P2RY6, CARS2, TUBAP4, ENSG00000249881,
AC108134.2, ENSG00000226644, VRK3, ENSG00000258740, RERG, AMER3, PNPLA7, LINC02072, RN7SL275P, LOC100419830, ENSG00000255727, AC022726.2, ENTPD8, ENTPD1-AS1, SLC67A1-AS, LINC02391, PFDN6, Z93930.3, FLG-AS1, AFG1L, NECTIN4, MIR5583-1, OR56B3P, TXNRD1, ENSG00000270352,
ENSG00000226519, ENSG00000266312, ZNF322, AC026471.1, ENSG00000225813, ZNF696, ENSG00000250424, NLGN4X, LINC01871, AC137630.3, RN7SKP115, AL161729.2, PARP2, DKC1, GON4L, ENSG00000214009, CNTN1, LINC02639, CHRM3, ENSG00000280177, ENSG00000250770, SPAG7, NRM, PLXDC1, CLCN6,
ENSG00000276689, ENSG00000259144, ENSG00000254779, RIBC2, DPEP2, ENSG00000236930, CXCL12, KIF12, CATIP, TMX3, ENSG00000225905, UBE2G2, TP53I11, DCPH1, NSG2, SEC1P, AC078777.1, ENSG00000279775, PAICS, ENSG00000258446, ENSG00000231840, NUDT22, ENSG00000269939, BBS12, ENSG00000230564,
RNU1-47P, PLEKHD1, PICART1, BCL6B, SNORA23, TMEM178B, AC005013.1, PUS7, STARD6, HMGB3P21, ENSG00000224555, ZDHHC9, ENSG00000279394, GAL3ST2, ENSG00000164053, KRT18P28, ART1, NCEH1, IGLV3-9, HLA-F, COX8C, RN7SL329P, FAM135A-AS1, SNORD17, ENSG00000261448,
NINL, GPHN, MEAF6, AL512488.1, C2CD3, H2AC9P, PER2, ENSG00000267184, SYNE3-AS1, FAAP24, EHD1, MIR610, EIF3KP3, RER1, MT-TQ, CLCN1, ENSG00000280225, GRINA, FKBP8, RPL27AP4, RCOR3, SEMA3D, ENSG00000259603, SPAST, LDLRAP1,
FYN, TRIM58, AL357033.1, ENSG00000273299, ENSG00000233664, STON1, TMEM86A, TRIM17, GOLGA6A, CDCP1, RNA5SP52, PODN, EIF5AL1, AC007993.2, RN7SL370P, SLC17A6, ENSG00000225170, TRBJ2-3, AL355810.1, RHOG, LINC02395, HS2ST1, CDK1, AHNAK, MAPK4,
ENSG00000249345, DDX42, SOCS3, LOC107986453, RPL10L, AC099811.5, CR2, MIR4266, PKLR, LOC124902923, RBP1, C17orf114, TMEM59L, ENSG00000217746, LINC01322, ENSG00000232793, AC026782.2, ENSG00000267325, NPAS3, LOC101929609, AC103740.2, TEX19, AC104063.1, AL049775.2, ENSG00000226964,
ENSG00000218018, SRARP, FLJ42393, SLC12A2, ENSG00000196085, DCUN1D5, SIX6, ENSG00000233073, AC008443.3, SRR, FANCE, CLSTN1, ENSG00000254104, MIR378F, TSPAN16, AC068014.1, HLA-J, DPH5, ENSG00000229948, ENSG00000279048, THEM4, ENSG00000163602, LINC01728, ENSG00000270846, SMYD3-AS1,
AKAP8P1, ZDHHC20, ENSG00000258463, ENSG00000255823, SPRR2C, GPR141BP, RAD1, SMPD4P1, ENSG00000263252, TBX3, RNU6-90P, ENSG00000283635, TMEM192, AL354919.1, ENSG00000229519, AC026401.1, RPL23AP90, ENSG00000218965, AL049555.1, MCEMP1, HNRNPL, CBL, TRGV2, ENSG00000229751, ENSG00000244310
